Haemophilus phage HP1c1: curated Gene Ontology annotations
Source: UniProt-GOA
Evidence codes: IDA direct assay; ISS sequence or structural similarity

host cell plasma membrane (cellular component, GO:0020002)
- hol (Holin): located in, ISS

site-specific DNA-methyltransferase (adenine-specific) activity (molecular function, GO:0009007)
- P51715 (DNA N-6-adenine-methyltransferase): enables, IDA PMID:10581668
